Gene group: MicroRNA MIR30 family (MIR30)
Species: Homo sapiens
Database: HGNC gene groups
Description: miR-30 microRNA precursor is a small non-coding RNA that regulates gene expression. Animal microRNAs are transcribed as pri-miRNA (primary miRNA) of varying length which in turns are processed in the nucleus by Drosha into ~70 nucleotide stem-loop precursor called pre-miRNA (precursor miRNA) and subsequently processed by the Dicer enzyme to give a mature ~22 nucleotide product. In this case the mature sequence comes from both the 3' (miR-30) and 5' (mir-97-6) arms of the precursor. The products are thought to have regulatory roles through complementarity to mRNA.A screen of 17 miRNAs that have been predicted to regulate a number of breast cancer associated genes found variations in the microRNAs. miR-17 and miR-30c-1, these patients were noncarriers of BRCA1 or BRCA2 mutations, lending the possibility that familial breast cancer may be caused by variation in these miRNAs.Members of the miR-30 family have been found to be highly expressed in heart cells. References: PMID:30003109, PMID:30301667.
Identifier: HGNC group 1741
Parent terms: subgroup of MicroRNAs (MIR)

Members (6):
MIR30C2, MIR30B, MIR30E, MIR30C1, MIR30D, MIR30A
